Organism: Homo sapiens
Source: Harmonizome dataset HMDB Metabolites of Enzymes
Set type: metabolite
Association: protein-metabolite associations by manual literature curation
Measurement: association by literature curation

Genes (34):
- APOA1 (apolipoprotein A1)
- APOA4 (apolipoprotein A4)
- APOA5 (apolipoprotein A5)
- APOB (apolipoprotein B)
- APOC3 (apolipoprotein C3)
- APOE (apolipoprotein E)
- CD36 (CD36 molecule (CD36 blood group))
- CEL (carboxyl ester lipase)
- CES1 (carboxylesterase 1)
- CETP (cholesteryl ester transfer protein)
- CPT1A (carnitine palmitoyltransferase 1A)
- CPT1B (carnitine palmitoyltransferase 1B)
- CPT2 (carnitine palmitoyltransferase 2)
- DGAT1 (diacylglycerol O-acyltransferase 1)
- DGAT2 (diacylglycerol O-acyltransferase 2)
- LIPA (lipase A, lysosomal acid type)
- LIPC (lipase C, hepatic type)
- LIPE (lipase E, hormone sensitive type)
- LIPF (lipase F, gastric type)
- LIPG (lipase G, endothelial type)
- LPL (lipoprotein lipase)
- MGLL (monoglyceride lipase)
- MOGAT1 (monoacylglycerol O-acyltransferase 1)
- MOGAT2 (monoacylglycerol O-acyltransferase 2)
- MOGAT3 (monoacylglycerol O-acyltransferase 3)
- MTTP (microsomal triglyceride transfer protein)
- P4HB (prolyl 4-hydroxylase subunit beta)
- PLB1 (phospholipase B1)
- PNLIP (pancreatic lipase)
- PNLIPRP1 (pancreatic lipase related protein 1)
- PNLIPRP2 (pancreatic lipase related protein 2 (gene/pseudogene))
- PNPLA3 (patatin like domain 3, 1-acylglycerol-3-phosphate O-acyltransferase)
- PNPLA4 (patatin like domain 4, phospholipase and triacylglycerol lipase)
- SLC27A1 (solute carrier family 27 member 1)

Gene list: TG(20:0/22:1(13Z)/20:5(5Z,8Z,11Z,14Z,17Z))
Link: http://www.hmdb.ca/metabolites/HMDB45837
